Organism: Homo sapiens
Source: Rat Genome Database disease ontology annotations
Evidence codes: EXP inferred from experiment; IAGP association of genotype and phenotype

Genes annotated directly (4):
- COL7A1 (collagen type VII alpha 1 chain): IAGP from ClinVar PMID:10408773
- KRT17 (keratin 17): IAGP from ClinVar PMID:25741868
- RSPO4 (R-spondin 4): EXP from CTD; IAGP from ClinVar; IAGP from OMIM; 1 more
- SOX9 (SRY-box transcription factor 9): EXP from CTD PMID:19639023

Disease: nonsyndromic congenital nail disorder 4
A nonsyndromic congenital nail disorder that is characterized by complete absence or severe hypoplasia of all fingernails and toenails without significant bone anomalies, and that has material basis in homozygous or compound heterozygous mutation in the R-spondin-4 gene on chromosome 20p13.
Identifier: DOID:0080082
Synonyms: Anonychia; ANONYCHIA/HYPONYCHIA CONGENITA; anonychia congenita; ANONYCHIA TOTALIS; Hyponychia congenita; NDNC4
Parent terms: is a autosomal recessive disease; is a nonsyndromic congenital nail disorder
